Gene set: pericardium morphogenesis (GO:0003344)
Species: Danio rerio
Database: FishEnrichr library GO Biological Process GeneRIF Predicted zscore
Set type: genes predicted for the term from their co-expression with genes already linked to it

Genes (77):
- lef1 (lymphoid enhancer binding factor 1)
- socs3a (suppressor of cytokine signaling 3a)
- mical2a (microtubule associated monooxygenase, calponin and LIM domain containing 2a)
- lhcgr (luteinizing hormone/choriogonadotropin receptor)
- ednraa (endothelin receptor type Aa)
- tgfb2 (transforming growth factor, beta 2)
- musk (muscle, skeletal, receptor tyrosine kinase)
- kcnh6a (potassium voltage-gated channel subfamily H member 6a)
- gata6 (GATA binding protein 6)
- actc2 (actin, alpha, cardiac muscle 2)
- tbx20 (T-box transcription factor 20)
- mtf1 (metal-regulatory transcription factor 1)
- sdc4 (syndecan 4)
- vegfaa (vascular endothelial growth factor Aa)
- kank3 (KN motif and ankyrin repeat domains 3)
- mef2ca (myocyte enhancer factor 2ca)
- myo1ea (myosin IEa)
- smad3a (SMAD family member 3a)
- popdc2 (popeye domain cAMP effector 2)
- rbm24a (RNA binding motif protein 24a)
- hspb11 (heat shock protein, alpha-crystallin-related, b11)
- myo18ab (myosin XVIIIA b)
- ldb3a (LIM domain binding 3a)
- eng (endoglin)
- trim63a (tripartite motif containing 63a)
- smad7 (SMAD family member 7)
- crb3a (crumbs cell polarity complex component 3a)
- fosl2 (FOS like 2, AP-1 transcription factor subunit)
- fosab (Fos proto-oncogene, AP-1 transcription factor subunit b)
- jam3b (junctional adhesion molecule 3b)
- hspb7 (heat shock protein family B (small) member 7)
- mul2 (mitochondrial E3 ubiquitin protein ligase 2)
- il6st (interleukin 6 cytokine family signal transduce)
- tbx5a (T-box transcription factor 5a)
- rock2a (rho-associated, coiled-coil containing protein kinase 2a)
- scube1 (signal peptide, CUB domain, EGF-like 1)
- lrrc39 (leucine rich repeat containing 39)
- wnt2bb (wingless-type MMTV integration site family, member 2Bb)
- gata4 (GATA binding protein 4)
- amh (anti-Mullerian hormone)
- plekha7a (pleckstrin homology domain containing A7a)
- jdp2b (Jun dimerization protein 2b)
- cap2 (cyclase associated actin cytoskeleton regulatory protein 2)
- avpr1aa (arginine vasopressin receptor 1Aa)
- gata5 (GATA binding protein 5)
- fxyd3 (FXYD domain containing ion transport regulator 3)
- mical2b (microtubule associated monooxygenase, calponin and LIM domain containing 2b)
- tgfb3 (transforming growth factor, beta 3)
- actn2b (actinin, alpha 2b)
- bag3 (BAG cochaperone 3)
- tfpi2 (tissue factor pathway inhibitor 2)
- tnnt2a (troponin T type 2a (cardiac))
- spns2 (SPNS lysolipid transporter 2, sphingosine-1-phosphate)
- itga5 (integrin subunit alpha 5)
- tpm4a (tropomyosin 4a)
- msrb3 (methionine sulfoxide reductase B3)
- vegfd (vascular endothelial growth factor D)
- ppp2r3a (protein phosphatase 2, regulatory subunit B'', alpha)
- trpv4 (transient receptor potential cation channel, subfamily V, member 4)
- nppb (natriuretic peptide B)
- mustn1b (musculoskeletal, embryonic nuclear protein 1b)
- pth4 (parathyroid hormone 4)
- ghrb (growth hormone receptor b)
- popdc1 (popeye domain cAMP effector 1)
- mcamb (melanoma cell adhesion molecule b)
- rnf207b (ring finger protein 207b)
- nppa (natriuretic peptide A)
- smad9 (SMAD family member 9)
- avpr1ab (arginine vasopressin receptor 1Ab)
- myod1 (myogenic differentiation 1)
- abrab (actin binding Rho activating protein b)
- tnfrsf1a (tumor necrosis factor receptor superfamily, member 1a)
- bmp10 (bone morphogenetic protein 10)
- gadd45ba (growth arrest and DNA damage inducible beta a)
- ccdc80 (coiled-coil domain containing 80)
- egfra (epidermal growth factor receptor a (erythroblastic leukemia viral (v-erb-b) oncogene homolog, avian))
- nkx2-5 (NK2 homeobox 5)
